Phenotype: Psychomotor deterioration
Species: Homo sapiens
Database: Human Phenotype Ontology gene annotations
Description: Loss of previously present mental and motor abilities.
Identifier: HP:0002361
Synonyms: Psychomotor degeneration
Parent terms: is a Mental deterioration

Genes with this phenotype in their diseases (20):
- SCN8A (sodium voltage-gated channel alpha subunit 8): Self-limited infantile epilepsy (ORPHA:306)
- RRM2B (ribonucleotide reductase regulatory TP53 inducible subunit M2B): Adult-onset chronic progressive external ophthalmoplegia with mitochondrial myopathy (ORPHA:329336, occasional)
- KCNQ2 (potassium voltage-gated channel subfamily Q member 2): Self-limited infantile epilepsy (ORPHA:306)
- SCN2A (sodium voltage-gated channel alpha subunit 2): Self-limited infantile epilepsy (ORPHA:306)
- GALK1 (galactokinase 1): Galactokinase deficiency (ORPHA:79237, very rare)
- ATP6V0A2 (ATPase H+ transporting V0 subunit a2): Autosomal recessive cutis laxa type 2, classic type (ORPHA:357074, very frequent)
- CLN3 (CLN3 lysosomal/endosomal transmembrane protein, battenin): neuronal ceroid lipofuscinosis 3 (OMIM:204200, 1/1)
- HEXA (hexosaminidase subunit alpha): Tay-Sachs disease (OMIM:272800)
- PLP1 (proteolipid protein 1): Pelizaeus-Merzbacher spectrum disorder (OMIM:312080, 1/1)
- ATP6V1A (ATPase H+ transporting V1 subunit A): Autosomal recessive cutis laxa type 2, classic type (ORPHA:357074, very frequent)
- COG2 (component of oligomeric golgi complex 2): COG2-CDG (ORPHA:435934, frequent)
- KCNQ3 (potassium voltage-gated channel subfamily Q member 3): Self-limited infantile epilepsy (ORPHA:306)
- PLA2G6 (phospholipase A2 group VI): PLA2G6-related neurodegeneration, infantile-onset (ORPHA:35069, very frequent)
- GALC (galactosylceramidase): Infantile Krabbe disease (ORPHA:206436, frequent)
- KMT2A (lysine methyltransferase 2A): Wiedemann-Steiner syndrome (ORPHA:319182, occasional)
- RNASEH1 (ribonuclease H1): Adult-onset chronic progressive external ophthalmoplegia with mitochondrial myopathy (ORPHA:329336, occasional)
- PSAP (prosaposin): Infantile Krabbe disease (ORPHA:206436, frequent)
- ATP6V1E1 (ATPase H+ transporting V1 subunit E1): Autosomal recessive cutis laxa type 2, classic type (ORPHA:357074, very frequent)
- PPT1 (palmitoyl-protein thioesterase 1): neuronal ceroid lipofuscinosis 1 (OMIM:256730, 15/16)
- PRRT2 (proline rich transmembrane protein 2): Self-limited infantile epilepsy (ORPHA:306)
